Organism: Mus musculus
Source: MSigDB 2026.2.Mm, Mammalian Phenotype Ontology

Members (17):
- Yap1 (yes-associated protein 1)
- Cbs (cystathionine beta-synthase)
- Pxdn (peroxidasin)
- Prph2 (peripherin 2)
- Map3k1 (mitogen-activated protein kinase kinase kinase 1)
- Cx3cr1 (C-X3-C motif chemokine receptor 1)
- Cacna1f (calcium channel, voltage-dependent, alpha 1F subunit)
- Cerkl (ceramide kinase-like)
- Ppt1 (palmitoyl-protein thioesterase 1)
- Tmem135 (transmembrane protein 135)
- Dhdds (dehydrodolichyl diphosphate synthase)
- Tmem138 (transmembrane protein 138)
- Ints15 (integrator complex subunit 15)
- Pcare (photoreceptor cilium actin regulator)
- Mfsd2a (MFSD2 lysolipid transporter A, lysophospholipid)
- Tspan12 (tetraspanin 12)
- Adam15 (ADAM metallopeptidase domain 15)

Set: MP_RETINA_GLIOSIS
increased proliferation of neuroglia in a damaged area of the retina that may lead to the formation of scar tissue
Exact source: MP:0009392
